Set: KMS-11
Species: Homo sapiens
Database: Harmonizome dataset Sanger Dependency Map Cancer Cell Line Proteomics
Description: KMS-11 cell line was derived from four patients with multiple myeloma. These cells represent a later stage of B-cell differentiation, and shows characteristics of plasma cells by secreting surface kappa chain immunoglobulins. (Experimental Factor Ontology, EFO_0005694)
Link: https://cellmodelpassports.sanger.ac.uk/passports/SIDM00608
Set type: cell line
Association: gene-cell line associations by differential expression of genes across cell lines
Measurement: protein expression by mass spectrometry

Higher abundance (97):
- F5 (coagulation factor V)
- CDK2 (cyclin dependent kinase 2)
- EPS8L2 (EPS8 signaling adaptor L2)
- SYNE1 (spectrin repeat containing nuclear envelope protein 1)
- FLAD1 (flavin adenine dinucleotide synthetase 1)
- VPS4B (vacuolar protein sorting 4 homolog B)
- ABCB10 (ATP binding cassette subfamily B member 10)
- PPP1R12A (protein phosphatase 1 regulatory subunit 12A)
- SCAMP3 (secretory carrier membrane protein 3)
- EMC6 (ER membrane protein complex subunit 6)
- GALM (galactose mutarotase)
- PRKD3 (protein kinase D3)
- RRP1 (ribosomal RNA processing 1)
- SMUG1 (single-strand-selective monofunctional uracil-DNA glycosylase 1)
- MAD2L2 (mitotic arrest deficient 2 like 2)
- CPE (carboxypeptidase E)
- ANKRD27 (ankyrin repeat domain 27)
- PNPT1 (polyribonucleotide nucleotidyltransferase 1)
- CUL1 (cullin 1)
- DUSP23 (dual specificity phosphatase 23)
- TXNDC5 (thioredoxin domain containing 5)
- COBLL1 (cordon-bleu WH2 repeat protein like 1)
- MEMO1 (mediator of cell motility 1)
- ZMAT2 (zinc finger matrin-type 2)
- SOD1 (superoxide dismutase 1)
- DNM1 (dynamin 1)
- ABCE1 (ATP binding cassette subfamily E member 1)
- GIT2 (GIT ArfGAP 2)
- STAU2 (staufen double-stranded RNA binding protein 2)
- BTBD8 (BTB domain containing 8)
- TECPR2 (tectonin beta-propeller repeat containing 2)
- CRIP1 (cysteine rich protein 1)
- GEMIN8 (gem nuclear organelle associated protein 8)
- UMPS (uridine monophosphate synthetase)
- UAP1 (UDP-N-acetylglucosamine pyrophosphorylase 1)
- UBL5 (ubiquitin like 5)
- PALS2 (protein associated with LIN7 2, MAGUK p55 family member)
- IQGAP2 (IQ motif containing GTPase activating protein 2)
- PFKM (phosphofructokinase, muscle)
- ME2 (malic enzyme 2)
- CDK6 (cyclin dependent kinase 6)
- CDV3 (CDV3 homolog)
- SMPD1 (sphingomyelin phosphodiesterase 1)
- GYG1 (glycogenin 1)
- RSRC2 (arginine and serine rich coiled-coil 2)
- CORO7 (coronin 7)
- IMPDH1 (inosine monophosphate dehydrogenase 1)
- UFC1 (ubiquitin-fold modifier conjugating enzyme 1)
- ISG20L2 (interferon stimulated exonuclease gene 20 like 2)
- CNDP2 (carnosine dipeptidase 2)
- TK1 (thymidine kinase 1)
- PNO1 (partner of NOB1 homolog)
- DCAF8 (DDB1 and CUL4 associated factor 8)
- PA2G4 (proliferation-associated 2G4)
- GBP2 (guanylate binding protein 2)
- POLR2H (RNA polymerase II, I and III subunit H)
- MAD2L1 (mitotic arrest deficient 2 like 1)
- DEPTOR (DEP domain containing MTOR interacting protein)
- ADAR (adenosine deaminase RNA specific)
- C11orf16 (chromosome 11 open reading frame 16)
- EXOC3 (exocyst complex component 3)
- ATP1B3 (ATPase Na+/K+ transporting subunit beta 3)
- MBD2 (methyl-CpG binding domain protein 2)
- ITGB7 (integrin subunit beta 7)
- PRDM15 (PR/SET domain 15)
- CASP3 (caspase 3)
- ANAPC1 (anaphase promoting complex subunit 1)
- VTN (vitronectin)
- SHMT2 (serine hydroxymethyltransferase 2)
- EDEM3 (ER degradation enhancing alpha-mannosidase like protein 3)
- ABCF2 (ATP binding cassette subfamily F member 2)
- PINX1 (PIN2 (TERF1) interacting telomerase inhibitor 1)
- GATAD2B (GATA zinc finger domain containing 2B)
- ZC3H11A (zinc finger CCCH-type containing 11A)
- CNPY2 (canopy FGF signaling regulator 2)
- UCK2 (uridine-cytidine kinase 2)
- SND1 (staphylococcal nuclease and tudor domain containing 1)
- TNS3 (tensin 3)
- AGK (acylglycerol kinase)
- PMVK (phosphomevalonate kinase)
- POP1 (POP1 ribonuclease P/MRP subunit)
- TSFM (Ts translation elongation factor, mitochondrial)
- TARS2 (threonyl-tRNA synthetase 2, mitochondrial)
- MTHFD2 (methylenetetrahydrofolate dehydrogenase (NADP+ dependent) 2, methenyltetrahydrofolate cyclohydrolase)
- SNX27 (sorting nexin 27)
- SPCS3 (signal peptidase complex subunit 3)
- GRWD1 (glutamate rich WD repeat containing 1)
- CREG1 (cellular repressor of E1A stimulated genes 1)
- VRK3 (VRK serine/threonine kinase 3)
- GPATCH4 (G-patch domain containing 4 (gene/pseudogene))
- CAMKV (CaM kinase like vesicle associated)
- IGKC (immunoglobulin kappa constant)
- PARP1 (poly(ADP-ribose) polymerase 1)
- CHMP4B (charged multivesicular body protein 4B)
- ITM2C (integral membrane protein 2C)
- PPAT (phosphoribosyl pyrophosphate amidotransferase)
- HSPA14 (heat shock protein family A (Hsp70) member 14)

Lower abundance (100):
ACTR8 ADAM9 AGPAT1 ALG11 ANO6 ARHGAP15 AVL9 BAG2 BAG5 BCAR1 BRD8 CACNA1F CAV1 CAVIN2 CDK16 CHMP3 CNN3 CNTNAP1 COA6 COG4 CTNNB1 CTTN CWC15 CYFIP1 DAAM1
EIF4EBP1 ENAH EPCAM EPHB4 ERCC1 ETFA FAM177A1 FBXO11 FKBP10 FKBP9 FUCA1 GMPPA GOLGA4 GSTP1 HK1 HLA-DPA1 HMMR HSDL1 IRS1 KDF1 KRT76 LACTB LETM1 LIMA1 LLGL1
LMF2 LRRC1 MAP2K4 MAPT MAVS MED13 MED6 MGAT4B MPC1 MRPL24 MRPL34 MRPL41 MRPS24 MRPS30 MUC20 MYO6 NAPSA NKIRAS2 NQO2 NSUN5 NT5DC1 OR4E2 PELP1 PKN1 PPME1
PPP2R5A RNPC3 ROMO1 SCCPDH SCFD2 SCO1 SCOC STAU1 SUN5 SVIL SYNJ2BP SYT2 TAF7 TANC1 TCEA3 THSD7A TIMP2 TM9SF1 TRIO TTC3 TUSC2 UBE3A VAC14 WASF2 YPEL5
